Gene set: MP_DECREASED_CIRCULATING_LEVELS_OF_THYROID_HORMONE
Species: Mus musculus
Database: MSigDB 2026.2.Mm, Mammalian Phenotype Ontology
Description: reduced concentration of hormones in the blood that are synthesized and secreted by the thyroid
Exact source: MP:0003351

Members (44):
Akt1, Ap1g1, Arrdc3, B4galt1, Cand2, Crym, Cxcr2, Dio3, Duox2, Duoxa2, Edn2, Foxe1, Frk, Gcnt4, Gdap2, Ghr, Igsf1, Itprid2, Lhx3, Med1, Ncf2, Ncor1, Oat, Pax8, Pdyn,
Pnpla7, Pomc, Pou1f1, Runx2, Sirt1, Slc16a2, Slc26a7, Slc30a10, Slc5a5, Tg, Thra, Thrb, Tpst2, Trh, Trhr, Tshr, Ttr, Ucp1, Vgf
